Organism: Homo sapiens
Source: MSigDB 2026.2.Hs, KEGG MEDICUS pathways

Members (10):
- ALOX5 (arachidonate 5-lipoxygenase)
- CAMK2A (calcium/calmodulin dependent protein kinase II alpha)
- CAMK2B (calcium/calmodulin dependent protein kinase II beta)
- CAMK2D (calcium/calmodulin dependent protein kinase II delta)
- CAMK2G (calcium/calmodulin dependent protein kinase II gamma)
- MAPK11 (mitogen-activated protein kinase 11)
- MAPK12 (mitogen-activated protein kinase 12)
- MAPK13 (mitogen-activated protein kinase 13)
- MAPK14 (mitogen-activated protein kinase 14)
- MAPKAPK2 (MAPK activated protein kinase 2)

Gene list: KEGG_MEDICUS_REFERENCE_CAMK2_P38_MK2_ALOX5_PATHWAY
Pathway Definition from KEGG: CAMK2 -> p38 -> MK2 -- ALOX5(cyto) -> ALOX5(nuclear). CaMK2-p38-MK2-ALOX5 pathway. Pathway ID: N01776. Pathway type: Reference. Pathway class: nt06535 Efferocytosis.
Exact source: N01776
